# cerebellar ataxia, impaired intellectual development, and dysequilibrium syndrome

Organism: Xenopus tropicalis
Source: Alliance of Genome Resources disease annotations
Evidence codes: IEA electronic annotation

A syndrome characterized by congenital onset of nonprogressive cerebellar ataxia, disturbed equilibrium, and mental retardation, associated with cerebellar hypoplasia.

Associated genes (9):
- tubb (tubulin beta class I): implicated via orthology, IEA based on TUB2 (Sce)
- tubb4a (tubulin beta 4A class IVa): implicated via orthology, IEA based on TUB2 (Sce)
- atp8a2 (ATPase, aminophospholipid transporter, class I, type 8A, member 2): implicated via orthology, IEA based on Atp8a2 (Mmu)
- ca8 (carbonic anhydrase VIII): implicated via orthology, IEA based on ca8 (Dre)
- tubb4b (tubulin beta 4B class IVb): implicated via orthology, IEA based on TUB2 (Sce)
- tubb6 (tubulin beta 6 class V): implicated via orthology, IEA based on TUB2 (Sce)
- tubb3 (tubulin beta 3 class III): implicated via orthology, IEA based on TUB2 (Sce)
- tubb1 (tubulin beta 1 class VI): implicated via orthology, IEA based on TUB2 (Sce)
- tubb2b (tubulin beta 2B class IIb): implicated via orthology, IEA based on TUB2 (Sce)

Further genes annotated to more specific terms (2):
vldlr, wdr81

Identifier: DOID:0050997
Synonyms: autosomal recessive cerebellar ataxia with mental retardation; autosomal recessive cerebellar hypoplasia with cerebral gyral simplification; CAMRQ; CAMRQ syndrome; cerebellar ataxia and mental retardation with or without quadrupedal locomotion; cerebellar ataxia, mental retardation, and disequilibrium syndrome
Parent terms: is a autosomal recessive cerebellar ataxia; is a intellectual disability; is a syndrome
Child terms with annotated genes: cerebellar ataxia, impaired intellectual development, and dysequilibrium syndrome 1 (1); cerebellar ataxia, impaired intellectual development, and dysequilibrium syndrome 2 (1); autosomal recessive spinocerebellar ataxia 34 (1); cerebellar ataxia, impaired intellectual development, and dysequilibrium syndrome 4 (1)
